# Klf5

Organism: Mus musculus
Source: miEAA, miRTarBase mature

microRNAs (3):
- mmu-miR-124-3p
- mmu-miR-141-3p
- mmu-miR-145a-5p
